Organism: Homo sapiens
Source: Rat Genome Database disease ontology annotations
Evidence codes: EXP inferred from experiment; IAGP association of genotype and phenotype

Genes annotated directly (1):
- PITPNM3 (PITPNM family member 3): EXP from CTD; IAGP from ClinVar; IAGP from OMIM; 2 more

Disease: cone-rod dystrophy 5
A cone-rod dystrophy that has material basis in mutation in the PITPNM3 gene in chromosome region 17p13.2-p13.1.
Identifier: DOID:0111010
Synonyms: CORD5; PITPNM3-related condition
Parent terms: is a cone-rod dystrophy
